GO term: neurotransmitter receptor transport postsynaptic membrane to endosome
Species: Bos taurus
Database: Gene Ontology annotations
Description: Vesicle-mediated transport of a neurotransmitter receptor complex from the postsynaptic membrane to the postsynaptic early endosome.
Identifier: GO:0098968
Parent terms: is a vesicle-mediated transport; is a receptor localization to synapse
Aspect: biological process
Evidence codes: IEA electronic annotation

Genes annotated directly (1):
- MKLN1 (muskelin 1): involved in, IEA
